microRNA set: sodium:proton antiporter activity involved in regulation of cardiac muscle cell membrane potential (GO:0086040)
Species: Homo sapiens
Database: miEAA, GO Annotations indirect mature

microRNAs (30):
hsa-miR-195-5p, hsa-miR-4533, hsa-miR-4433b-3p, hsa-miR-6783-5p, hsa-miR-19a-3p, hsa-miR-92a-3p, hsa-miR-7845-5p, hsa-miR-4322, hsa-miR-574-5p, hsa-miR-19b-3p, hsa-miR-644a, hsa-miR-4747-5p, hsa-miR-185-5p, hsa-miR-147a, hsa-miR-6867-5p, hsa-miR-3911, hsa-miR-331-3p, hsa-miR-4265, hsa-miR-4296, hsa-miR-92b-3p, hsa-miR-5196-5p, hsa-miR-16-5p, hsa-miR-4725-3p, hsa-miR-4271, hsa-miR-32-5p,
hsa-miR-15a-5p, hsa-miR-106b-5p, hsa-miR-122-5p, hsa-miR-15b-5p, hsa-miR-6780b-5p
